Gene set: Olfactory tubercle, polymorph layer
Species: Mus musculus
Database: Enrichr library Allen Brain Atlas
Set type: genes expressed above or below the brain average in a brain structure
Resource: http://www.brain-map.org/

Up-regulated or higher (301):
Efhc2 Cdc42ep3 Cav1 Kcnj2 Slc13a5 Adora2a Rtl3 Bcr Fbxo8 Shq1 Plac1 B3gnt2 Rps6kl1 Bcl11b Tbc1d16 Hsd3b1 Mro CYP3A7 Usp28 Elmod1 Slpi Ankrd60 Tmem88 Tac1 Gpr6
Nlrp9b Prkch Ecsit Ebf4 Kif18a Rubcnl Ints12 Tesc Tsc22d1 Slc26a5 Dnmbp Pbld1 Mchr1 Lingo3 Pde7b Dgkb Aadac Cxcl13 Ripply3 Abcg2 Kcnip2 Tcf15 Irak3 Peli1 Nupr1
Rhebl1 Sytl5 Ppp1r9a Ivns1abp Tmtc2 Ltbr Tmtc1 Pdyn Htr2a Acy1 Nuf2 Crisp2 Smyd1 Ahsg SLC22A24 Ccdc106 Npffr2 Drd3 Per2 Arl13b Rasgrp2 Cacna1h Nr0b1 Papola Speg
Mep1a Arl6 Cdk19 Spry2 Pcdha6 Rps6ka5 Scara5 Upb1 Pou2af1 Wnt2 Penk Garin1b Srpx C12ORF50 Fat3 Slc43a1 Tacr1 Pde4b Strn Rwdd2b Mst1r Hhipl1 Hand1 Hscb Adamts9
Cbr3 Pard3 Mc4r Sh3rf2 Phactr1 Chad Rnpepl1 Pcdhga7 Ung Ybx1 Dmrt1 Klhl10 UGT2B10 Padi4 Ccdc146 Col9a3 Gpr88 Pik3c2b Degs2 Htr4 Spata13 Ccnb1 Efhc1 Hsd3b7 Llph
Lipt1 Tbc1d8 Gabrd Gpr83 Kprp Cyp26a1 Serpina9 Dmbt1 Tcf21 Col5a2 Cox15 Gadd45b Dmrtb1 Eaf2 C10ORF10 Gprin3 Foxl1 Sema5b KIAA1462 F2 Drd2 Ppp1r7 Stil Snip1 Ssh2
Cryba1 Snx25 Gnb2 Kpna7 Dcbld1 Nts Pwp1 Pitpnm2 Gng7 Mn1 Prr15l Tmod1 Tmem213 Wdpcp Cog8 Adra2c Ryr1 Syde2 Dek Zbtb8os Rps6ka4 Nphp1 Itgb8 Pde10a Slc22a1
Ddx5 Gnal Il2rg Tmem125 Kcnk2 Slc22a3 MZT2A Otof Htr1b Sertad4 Pde8b Spats1 Chmp1b Eif4a3 Aspn Clhc1 Dnajb4 PCDHGB3 Slc4a11 Btg3 Rragd Chst2 Wfs1 Nrp2 Arg2
Sntg2 Gsg1l Htr5a Lenep Nanp Spryd4 Itgav Gtf2h1 Rgs20 Rem2 Smg5 Crybg3 Ppp2r2a Nr2c1 Erlin1 Adcy5 Ca11 Ablim2 Chrm4 Inf2 Slc1a7 Sh2d5 Sele Kazn Itga5
Slc39a2 Pebp4 Ppp1r2 Psmc3ip Ric8b Iapp Isl1 Fastkd5 Vrk2 Hook3 Wnk4 Lrrc63 Snx20 Myo1b Pttg1ip Cckar Hfm1 Rasd2 Pkig Cdhr3 Cnfn Lrrk2 MGC50722 Robo1 Pde6a
Dhcr7 Tomm70a Rgs9 Gnrh1 Gucy1a1 Neu4 Pou3f4 Zfp516 Tiam1 Fcer2a Cacna2d3 Rarb Morn3 Lhx6 Cxcl14 Kcna5 Fasl Dlx6 Trps1 Eps8l1 Flrt3 Adcy4 Nanos1 Nr2c2ap Zswim6
Nup93 Gpr149 Gcnt3 Gucy2d Drd1 E2f2 Gmnn Clip4 Rrad Rnasel Ngef Tmem239 Aarsd1 Smpd3 Filip1 Pold1 Chn2 Cd3d Zbed3 Ccrl2 Calr3 Ccm2 Osbpl8 Nab2 Cdo1
Bpifb1

Down-regulated or lower (300):
Grp, Aass, Aatk, Abhd8, Abra, Acad9, Ace, Acss2, Adamts2, Adamtsl2, Adcyap1, Adipor2, Agpat4, Aifm3, Ak4, Akap13, Akap7, Aktip, Aldh4a1, Aldh7a1, Ankrd13d, Ankrd24, Anln, Ano10, Apaf1,
Astn2, Ate1, Atg4b, Atp6v1g2, Atp8a2, Bcap31, Bcat1, Bend6, Bltp3a, C11ORF74, C16ORF90, C2ORF72, Cacna1g, Calb2, Capns1, Cars1, Caskin1, Cast, Ccdc78, Cct8, Cd55, Cd63, Cd81, Cd82, Cd83,
Cd93, Cdc25b, Cdc7, Cdh22, Cdk5rap2, Cib2, Cldn9, Clk1, Clk3, Cnmd, Cnn3, Cog7, Col15a1, Col4a1, Cr1l, Crim1, Crkl, Crls1, Csf1, Cstb, Ctif, Ctps1, Cys1, Cyth3, Dand5,
Ddx3x, Des, Dip2a, Dmac2l, Dnajc6, Dock9, Dstn, Dtx1, Edil3, Efna5, Egflam, Ehmt2, Eif3f, Elavl1, Emb, Ephb3, Fam149a, Fam161b, Fam234a, Fam8a1, Fasn, Fbxl17, Fgf13, Fggy, Flnb,
Fxyd7, G6pc3, Galnt9, Gatad1, Gdpd2, Gga3, Glb1, Glb1l3, Gnas, Gpr179, Gria4, Grid2ip, Grik1, Grm2, Gtpbp8, Gyg1, Hdac7, Hdx, Hjurp, Htra2, Ift46, Ift81, Igfbp5, Iho1, Il10ra,
Insig1, Ipo5, Iqcj, Iqsec1, Itsn1, Jam3, Kctd3, Kif5a, Klhdc10, Kndc1, Lamp1, Lamtor2, Laptm4a, Lepr, Lig3, Limk1, Lmtk3, Lrrc36, Lsamp, Ltn1, Ly6e, Maea, Mafk, Mapk11, Mapk13,
Ebf3, Marchf11, Marchf8, Mast1, Mavs, Micall1, Mid1, Mipol1, Mmaa, Mocs3, Mtrr, Nap1l3, Nap1l4, Nars1, Ncald, Nckipsd, Ndufc1, Nkain2, Nol10, Npas1, Npdc1, Nprl3, Nr2e3, Ntrk3, Oat,
Odad1, Odf2, Optn, Or11h6, Or51s1, Orc3, Otx2, Parva, Pcdhgc4, Pdpn, Pepd, Pex5l, Pgap4, Pgm2l1, Phf20, Phgdh, Pigh, Pkd2l1, Pkn3, Pla2g12a, Pla2g7, Pnliprp1, Podxl2, Polh, Polr2a,
Pparg, Ppfibp2, Prdm6, Prdx1, Prox1, Psma5, Psmc1, Rab3d, Rab4b, Rabac1, Rbfa, Rc3h1, Rere, Ret, Rimklb, Ring1, Rps10, Rps15a, Rps8, Rragc, Rwdd2a, Scarb2, Scg3, Sdcbp, Sec24d,
Selenon, Selenop, Sema4g, Septin2, Septin7, SERPINA3, Sgpl1, Slc22a4, Slc2a2, Slc35b1, Sat2, Slc4a8, Slc6a9, Slit2, Spag5, Sqle, Srp19, Stam, Stard4, Stx3, Syce1, Synj2, Taf1, Taf6l, TAZ,
Tbkbp1, Me1, Tdp2, Tead1, Tfam, Them4, Thsd4, Tie1, Tle6, Tmem145, Tmem150c, Tmem232, Tmem25, Tmem39a, Tmt1a, Tollip, Tonsl, Trim3, Tsc22d3, Tsen2, Tspan6, Ttc12, Ttll5, Tubal3, Tubb2b,
Tulp4, Tyw2, Uba2, Ubxn11, Uqcr11, Usp25, Usp53, Usp54, UTP14C, Wdr77, Wnt9a, Wsb1, Wscd1, Xbp1, Ypel4, Ywhaq, Zbtb4, Zbtb41, Zdhhc21, Zfp512, Zfp608, Zmat2, Zmat3, Zmat4, ZNF395
